# paraferritin complex

Organism: Rattus norvegicus
Source: Gene Ontology annotations
Aspect: cellular component
Evidence codes: ISO sequence orthology

A cytoplasmic protein complex that contains integrin, mobilferrin and a flavin monooxygenase, is capable of reducing Fe(III) to Fe(II) utilizing NADPH, and is involved in iron transport. Fe(II) is required in the cell as the substrate for ferrochelatase in the synthesis of heme.

Genes annotated directly (1):
- Slc11a2 (solute carrier family 11 member 2): part of, ISO

Identifier: GO:0070826
Parent terms: is a protein-containing complex; part of cytoplasm
